Gene set: Naive B Cell (id:441)
Species: Homo sapiens
Database: Enrichr library HuBMAP ASCT plus B augmented w RNAseq Coexpression
Set type: marker genes of a cell type
Resource: https://hubmapconsortium.github.io/ccf-asct-reporter/

Genes (99):
- ACAP1 (ArfGAP with coiled-coil, ankyrin repeat and PH domains 1)
- ARHGAP30 (Rho GTPase activating protein 30)
- ARHGAP9 (Rho GTPase activating protein 9)
- BIN2 (bridging integrator 2)
- BTK (Bruton tyrosine kinase)
- BTLA (B and T lymphocyte associated)
- CD180 (CD180 molecule)
- CD19 (CD19 molecule)
- CD1C (CD1c molecule)
- CD244 (CD244 molecule)
- CD300A (CD300a molecule)
- CD37 (CD37 molecule)
- CD48 (CD48 molecule)
- CD52 (CD52 molecule)
- CD53 (CD53 molecule)
- CD79A (CD79a molecule)
- CD79B (CD79b molecule)
- CD86 (CD86 molecule)
- CEACAM21 (CEA cell adhesion molecule 21)
- CLEC17A (C-type lectin domain containing 17A)
- CORO1A (coronin 1A)
- CSF2RB (colony stimulating factor 2 receptor subunit beta)
- CYTH4 (cytohesin 4)
- CYTIP (cytohesin 1 interacting protein)
- DOK2 (docking protein 2)
- DPEP2 (dipeptidase 2)
- EVI2B (ecotropic viral integration site 2B)
- FCER2 (Fc epsilon receptor II)
- FGD2 (FYVE, RhoGEF and PH domain containing 2)
- FGR (FGR proto-oncogene, Src family tyrosine kinase)
- GAPT (GRB2 binding adaptor protein, transmembrane)
- GMFG (glia maturation factor gamma)
- GPR65 (G protein-coupled receptor 65)
- HCK (HCK proto-oncogene, Src family tyrosine kinase)
- HLA-DRA (major histocompatibility complex, class II, DR alpha)
- HVCN1 (hydrogen voltage gated channel 1)
- IGHD (immunoglobulin heavy constant delta)
- IGHG1 (immunoglobulin heavy constant gamma 1 (G1m marker))
- IGHM (immunoglobulin heavy constant mu)
- IGKC (immunoglobulin kappa constant)
- IGLC2 (immunoglobulin lambda constant 2)
- IGLC3 (immunoglobulin lambda constant 3 (Kern-Oz+ marker))
- IGLL5 (immunoglobulin lambda like polypeptide 5)
- IKZF1 (IKAROS family zinc finger 1)
- IL10RA (interleukin 10 receptor subunit alpha)
- IL16 (interleukin 16)
- IL2RG (interleukin 2 receptor subunit gamma)
- IRF8 (interferon regulatory factor 8)
- ITGAL (integrin subunit alpha L)
- JAML (junction adhesion molecule like)
- LAPTM5 (lysosomal protein transmembrane 5)
- LILRA4 (leukocyte immunoglobulin like receptor A4)
- LILRB1 (leukocyte immunoglobulin like receptor B1)
- LILRB2 (leukocyte immunoglobulin like receptor B2)
- LSP1 (lymphocyte specific protein 1)
- LTB (lymphotoxin beta)
- LY86 (lymphocyte antigen 86)
- MAP4K1 (mitogen-activated protein kinase kinase kinase kinase 1)
- MNDA (myeloid cell nuclear differentiation antigen)
- MPEG1 (macrophage expressed 1)
- MS4A1 (membrane spanning 4-domains A1)
- MYO1G (myosin IG)
- NAPSB (napsin B aspartic peptidase (pseudogene))
- NCF1 (neutrophil cytosolic factor 1)
- NCF1B (neutrophil cytosolic factor 1B (pseudogene))
- NCF1C (neutrophil cytosolic factor 1C (pseudogene))
- NCF4 (neutrophil cytosolic factor 4)
- NCKAP1L (NCK associated protein 1 like)
- NKG7 (natural killer cell granule protein 7)
- P2RY10 (P2Y receptor family member 10)
- PARVG (parvin gamma)
- PIK3R5 (phosphoinositide-3-kinase regulatory subunit 5)
- PIK3R6 (phosphoinositide-3-kinase regulatory subunit 6)
- PLEK (pleckstrin)
- PTPRC (protein tyrosine phosphatase receptor type C)
- PTPRCAP (protein tyrosine phosphatase receptor type C associated protein)
- RASAL3 (RAS protein activator like 3)
- RNASE6 (ribonuclease A family member 6)
- S1PR4 (sphingosine-1-phosphate receptor 4)
- SASH3 (SAM and SH3 domain containing 3)
- SELL (selectin L)
- SIT1 (signaling threshold regulating transmembrane adaptor 1)
- SLAMF1 (signaling lymphocytic activation molecule family member 1)
- SLAMF6 (SLAM family member 6)
- SNX20 (sorting nexin 20)
- SP140 (SP140 nuclear body protein)
- SPI1 (Spi-1 proto-oncogene)
- STAP1 (signal transducing adaptor family member 1)
- TAGAP (T cell activation RhoGTPase activating protein)
- TBC1D10C (TBC1 domain family member 10C)
- TBX21 (T-box transcription factor 21)
- TCL1A (TCL1 family AKT coactivator A)
- TIPE2 (TNF alpha induced protein 8 like 2)
- TLR10 (toll like receptor 10)
- TMC8 (transmembrane channel like 8)
- TRAF3IP3 (TRAF3 interacting protein 3)
- VNN2 (vanin 2)
- WAS (WASP actin nucleation promoting factor)
- WDFY4 (WDFY family member 4)
